Regulator: Hdac10 (histone deacetylase 10)
Species: Mus musculus
Database: RegNetwork

Targets (98):
H2aj Zfp275 H2al1h Mbd2 Csnk2a1 H2bc15 Ing2 Gatad2a Hdac11 Crebbp Maml1 H2al1a Morf4l1 H2ac6 H2ac12 H2bc3 Hdac4 H2ac20 Hdac1 Ewsr1 H2az2 Hdac7 Macroh2a1 H2al1j Zfp217
H2al1n Pax6 Macroh2a2 Rbbp7 H2bc9 H2ac21 H2ac1 H2ab2 H2bc7 H2afb1 H2bc22 H2al1g H2bc27 Hdac6 H2ac23 H2bc18 H2bl1 Phf21a H2bc12 Hdac8 Zfp236 H2al2c H2ac7 H2ab3 Satb2
H2al1e H2bc11 H2bc26 H2ac15 Mta2 H2bc4 H2ac13 H2al1o Cbx5 H2al1m H2al1d H2bc1 Hr Sap30 H2bc21 H2bc23 H2bc8 Rbbp4 Mta3 H2ac10 H2ac22 H2az1 H2ac4 H2al1i H2ac19
H2ac18 H2bc24 H2bc14 Hist1h2ap H2ax Sap18 H2al1c H2al1b H2al2b H2ac11 H2ac25 Mbd3 Sall1 H2al1f Phf12 H2bc6 H2al1k H2bc13 Hdac2 Suds3 H2bw2 H2ab1 H2ac8
